Negative Regulation of Cytokine Production Involved in Immune Response (GO:0002719)
Homo sapiens, Enrichr library GO Biological Process 2026

Set type: genes annotated to a Gene Ontology biological process
Resource: http://www.geneontology.org/

Genes (19):
- IRAK3 (interleukin 1 receptor associated kinase 3)
- HFE (homeostatic iron regulator)
- TNFRSF14 (TNF receptor superfamily member 14)
- IL10 (interleukin 10)
- FOXP3 (forkhead box P3)
- SMAD7 (SMAD family member 7)
- TGFB3 (transforming growth factor beta 3)
- JAK3 (Janus kinase 3)
- APOA2 (apolipoprotein A2)
- APOA1 (apolipoprotein A1)
- HLA-F (major histocompatibility complex, class I, F)
- TGFB1 (transforming growth factor beta 1)
- TNF (tumor necrosis factor)
- CUEDC2 (CUE domain containing 2)
- BTLA (B and T lymphocyte associated)
- XCL1 (X-C motif chemokine ligand 1)
- LILRB1 (leukocyte immunoglobulin like receptor B1)
- LILRB4 (leukocyte immunoglobulin like receptor B4)
- TGFB2 (transforming growth factor beta 2)
